Organism: Mus musculus
Source: Gene Ontology annotations
Aspect: biological process
Further genes annotated only to more specific terms: 850
Evidence codes: IBA biological aspect of ancestor; IDA direct assay; IEA electronic annotation; IMP mutant phenotype; IPI physical interaction; ISO sequence orthology; ISS sequence or structural similarity; NAS non-traceable author statement; TAS traceable author statement

Genes annotated directly (76):
- Bloc1s5 (biogenesis of lysosomal organelles complex-1, subunit 5, muted): acts upstream of or within, IMP PMID:11912185 | involved in, IBA
- Tbc1d4 (TBC1 domain family, member 4): involved in, ISS; IBA; ISO
- Rab44 (RAB44, member RAS oncogene family): involved in, IBA; IEA
- Ap4s1 (adaptor-related protein complex AP-4, sigma 1): acts upstream of or within, TAS PMID:9714600 | involved in, NAS PMID:10436028; IBA
- Ap5z1 (adaptor-related protein complex 5, zeta 1 subunit): involved in, NAS PMID:22022230
- Rab10 (RAB10, member RAS oncogene family): involved in, IMP PMID:22908308
- Gsn (gelsolin): acts upstream of or within, IMP PMID:11514591
- Ap2a2 (adaptor-related protein complex 2, alpha 2 subunit): acts upstream of or within, TAS PMID:9714600 | involved in, NAS PMID:15941406; IEA
- Ap1s3 (adaptor-related protein complex AP-1, sigma 3): involved in, NAS PMID:23247405; IEA; IBA
- Sec22b (SEC22 homolog B, vesicle trafficking protein): acts upstream of or within, IDA PMID:9094723 | involved in, IEA
- Fmn2 (formin 2): involved in, IMP PMID:21983562
- Ap1m1 (adaptor-related protein complex AP-1, mu subunit 1): acts upstream of or within, TAS PMID:9714600 | involved in, NAS PMID:23247405; IEA
- Tbc1d23 (TBC1 domain family, member 23): involved in, IMP PMID:28823707
- Picalm (phosphatidylinositol binding clathrin assembly protein): involved in, ISO; IEA
- Kif5a (kinesin family member 5A): involved in, IDA PMID:21976701
- Mapk8ip1 (mitogen-activated protein kinase 8 interacting protein 1): acts upstream of or within, IDA PMID:16301330
- Mapk8ip3 (mitogen-activated protein kinase 8 interacting protein 3): involved in, IDA PMID:11106729; IBA
- Ap3s1 (adaptor-related protein complex 3, sigma 1 subunit): acts upstream of or within, TAS PMID:9714600 | involved in, NAS PMID:23247405; IEA; IBA
- Ap1m2 (adaptor protein complex AP-1, mu 2 subunit): acts upstream of or within, TAS PMID:9714600 | involved in, NAS PMID:27057418; IEA
- Stx5a (syntaxin 5A): acts upstream of or within, TAS PMID:9094723 | involved in, IEA
- Trappc4 (trafficking protein particle complex 4): involved in, TAS PMID:11018053; IEA
- Ap4e1 (adaptor-related protein complex AP-4, epsilon 1): acts upstream of or within, TAS PMID:9714600 | involved in, NAS PMID:10436028; IEA
- Ap3b2 (adaptor-related protein complex 3, beta 2 subunit): acts upstream of or within, TAS PMID:9714600 | involved in, IEA
- Ap2m1 (adaptor-related protein complex 2, mu 1 subunit): acts upstream of or within, TAS PMID:9714600 | involved in, NAS PMID:15941406; IEA
- Ap5b1 (adaptor-related protein complex 5, beta 1 subunit): involved in, NAS PMID:22022230
- Kxd1 (KxDL motif containing 1): involved in, IMP PMID:22554196
- Ap1g2 (adaptor protein complex AP-1, gamma 2 subunit): acts upstream of or within, TAS PMID:9714600 | involved in, IEA
- Jagn1 (jagunal vesicle mediated transporter 1): involved in, IBA; IEA; ISO
- Vps41 (VPS41 HOPS complex subunit): involved in, IEA; ISS; ISO
- Ap2s1 (adaptor-related protein complex 2, sigma 1 subunit): involved in, NAS PMID:15941406; IEA; IBA
- Rab39b (RAB39B, member RAS oncogene family): involved in, IMP PMID:20159109; IBA
- Ap3b1 (adaptor-related protein complex 3, beta 1 subunit): acts upstream of or within, TAS PMID:9714600 | involved in, NAS PMID:23247405; IEA
- Syt1 (synaptotagmin I): involved in, IBA; ISO; IEA
- Zfyve27 (zinc finger, FYVE domain containing 27): involved in, IDA PMID:21976701; IEA; IBA; ISO
- Ap1s1 (adaptor protein complex AP-1, sigma 1): acts upstream of or within, TAS PMID:9714600 | involved in, NAS PMID:2040623; NAS PMID:23247405; NAS PMID:27057418; IEA; 1 more
- Arf1 (ARF GTPase 1): acts upstream of or within, IDA PMID:14728599 | involved in, IBA
- Mlc1 (megalencephalic leukoencephalopathy with subcortical cysts 1 homolog (human)): involved in, ISO; IEA
- Prickle1 (prickle planar cell polarity protein 1): involved in, IMP PMID:33144400
- Rab27a (RAB27A, member RAS oncogene family): acts upstream of or within, IMP PMID:10859366
- Bet1 (Bet1 golgi vesicular membrane trafficking protein): acts upstream of or within, TAS PMID:9094723 | involved in, IEA
- Ap4m1 (adaptor-related protein complex AP-4, mu 1): acts upstream of or within, TAS PMID:9714600 | involved in, NAS PMID:10436028; IEA
- Ap2b1 (adaptor-related protein complex 2, beta 1 subunit): involved in, NAS PMID:15941406; IEA
- Rab11a (RAB11A, member RAS oncogene family): acts upstream of or within, ISO | involved in, IEA; ISO
- Gdi2 (GDP dissociation inhibitor 2): involved in, IBA; IEA
- Wdr72 (WD repeat domain 72): acts upstream of or within, IMP PMID:35181734
- Vps54 (VPS54 GARP complex subunit): involved in, IMP PMID:23708095
- Popdc1 (popeye domain cAMP effector 1): involved in, IDA PMID:20057356
- Ap3d1 (adaptor-related protein complex 3, delta 1 subunit): acts upstream of or within, TAS PMID:9714600 | involved in, NAS PMID:23247405; IEA
- Ahi1 (Abelson helper integration site 1): acts upstream of or within, IMP (occurs in inner medullary collecting duct) PMID:19625297; IMP (occurs in photoreceptor cell) PMID:20592197 | involved in, IMP PMID:19625297
- Ykt6 (YKT6 v-SNARE homolog (S. cerevisiae)): involved in, IEA; ISO; ISS PMID:9211930
- Spire2 (spire type actin nucleation factor 2): involved in, IMP PMID:21983562; IEA
- Tulp1 (TUB like protein 1): acts upstream of or within, IMP (occurs in retina) PMID:10549638
- Syt13 (synaptotagmin XIII): acts upstream of or within, IPI with Nrxn1 PMID:11171101 | involved in, IBA
- Ap5m1 (adaptor-related protein complex 5, mu 1 subunit): involved in, NAS PMID:22022230
- Ap1s2 (adaptor-related protein complex 1, sigma 2 subunit): acts upstream of or within, IMP PMID:24928897 | involved in, NAS PMID:23247405; IEA; IBA
- Ap2a1 (adaptor-related protein complex 2, alpha 1 subunit): acts upstream of or within, TAS PMID:9714600 | involved in, NAS PMID:15941406; IEA
- Ap4b1 (adaptor-related protein complex AP-4, beta 1): acts upstream of or within, TAS PMID:9714600 | involved in, NAS PMID:10436028; IEA
- Vamp3 (vesicle-associated membrane protein 3): involved in, IDA PMID:20057356; IEA
- Ap1g1 (adaptor protein complex AP-1, gamma 1 subunit): acts upstream of or within, TAS PMID:9714600 | involved in, NAS PMID:23247405; NAS PMID:27057418; IEA
- Borcs7 (BLOC-1 related complex subunit 7): acts upstream of or within, IMP PMID:30067980
- Vps33b (vacuolar protein sorting 33B): acts upstream of or within, ISO PMID:15790593 | involved in, IEA; IBA
- Myo5a (myosin VA): involved in, IMP PMID:22908308
- Sar1a (secretion associated Ras related GTPase 1A): acts upstream of or within, IDA PMID:14728599
- Vps33a (VPS33A CORVET/HOPS core subunit): acts upstream of or within, ISO PMID:15790593 | involved in, IEA; IBA
- Kif17 (kinesin family member 17): acts upstream of or within, IDA PMID:10846156
- Kif3b (kinesin family member 3B): involved in, IMP PMID:31746486
- Arf6 (ARF GTPase 6): acts upstream of or within, ISO | involved in, IBA
- Gosr2 (golgi SNAP receptor complex member 2): acts upstream of or within, IDA PMID:9094723 | involved in, IEA
- Vamp7 (vesicle-associated membrane protein 7): involved in, IEA; ISO; ISS PMID:10888671
- Ap3s2 (adaptor-related protein complex 3, sigma 2 subunit): acts upstream of or within, TAS PMID:9714600 | involved in, NAS PMID:23247405; IEA; IBA
- Ap3m1 (adaptor-related protein complex 3, mu 1 subunit): involved in, NAS PMID:23247405; IEA
- Sytl1 (synaptotagmin-like 1): involved in, IDA PMID:11773082
- Spire1 (spire type actin nucleation factor 1): involved in, IMP PMID:21983562; IEA
- Septin7 (septin 7): acts upstream of or within, IMP PMID:22809625
- Ap1b1 (adaptor protein complex AP-1, beta 1 subunit): acts upstream of or within, TAS PMID:9714600 | involved in, NAS PMID:23247405; NAS PMID:27057418; IEA
- Ap5s1 (adaptor-related protein 5 complex, sigma 1 subunit): involved in, NAS PMID:22022230

Genes annotated directly: involved in, IBA (67):
- Arf2 (ARF GTPase 2)
- Arf3 (ARF GTPase 3)
- Arf4 (ARF GTPase 4)
- Arf5 (ARF GTPase 5)
- Arfgef1 (ARF guanine nucleotide exchange factor 1)
- Arfgef3 (ARFGEF family member 3)
- Arl1 (ADP-ribosylation factor-like 1)
- Arl11 (ADP-ribosylation factor-like 11)
- Arl14 (ADP-ribosylation factor-like 14)
- Arl4a (ADP-ribosylation factor-like 4A)
- Arl4d (ADP-ribosylation factor-like 4D)
- Arl5a (ADP-ribosylation factor-like 5A)
- Arl5b (ADP-ribosylation factor-like 5B)
- Arl5c (ADP-ribosylation factor-like 5C)
- Arl6 (ADP-ribosylation factor-like 6)
- Cacfd1 (calcium channel flower domain containing 1)
- Chm (CHM Rab escort protein)
- Chml (choroideremia-like)
- Cracr2a (calcium release activated channel regulator 2A)
- Cyth1 (cytohesin 1)
- Cyth3 (cytohesin 3)
- Cyth4 (cytohesin 4)
- Fbxo8 (F-box protein 8)
- Gdi1 (GDP dissociation inhibitor 1)
- Ift27
- Iqsec1 (IQ motif and Sec7 domain 1)
- Iqsec2 (IQ motif and Sec7 domain 2)
- Iqsec3 (IQ motif and Sec7 domain 3)
- Kif1a (kinesin family member 1A)
- Kif1b (kinesin family member 1B)
- Kif1c (kinesin family member 1C)
- Necap1 (NECAP endocytosis associated 1)
- Necap2 (NECAP endocytosis associated 2)
- Plekha3 (pleckstrin homology domain containing A3)
- Plekhj1 (pleckstrin homology domain containing J1)
- Psd (pleckstrin and Sec7 domain containing)
- Psd2 (pleckstrin and Sec7 domain containing 2)
- Psd3 (pleckstrin and Sec7 domain containing 3)
- Psd4 (pleckstrin and Sec7 domain containing 4)
- Rab2a (RAB2A, member RAS oncogene family)
- Rab2b (RAB2B, member RAS oncogene family)
- Rab30 (RAB30, member RAS oncogene family)
- Rab36 (RAB36, member RAS oncogene family)
- Rab39a (RAB39A, member RAS oncogene family)
- Rab42 (RAB42, member RAS oncogene family)
- Rab4a (RAB4A, member RAS oncogene family)
- Rab4b (RAB4B, member RAS oncogene family)
- Rasef (RAS and EF hand domain containing)
- Spag9 (sperm associated antigen 9)
- Syt10 (synaptotagmin X)
- Syt11 (synaptotagmin XI)
- Syt12 (synaptotagmin XII)
- Syt15 (synaptotagmin XV)
- Syt17 (synaptotagmin XVII)
- Syt2 (synaptotagmin II)
- Syt3 (synaptotagmin III)
- Syt4 (synaptotagmin IV)
- Syt5 (synaptotagmin V)
- Syt6 (synaptotagmin VI)
- Syt7 (synaptotagmin VII)
- Syt8 (synaptotagmin VIII)
- Syt9 (synaptotagmin IX)
- Tmed8 (transmembrane p24 trafficking protein 8)
- Trim23 (tripartite motif-containing 23)
- Tsg101 (tumor susceptibility gene 101)
- Tvp23b (trans-golgi network vesicle protein 23B)
- Uevld (UEV and lactate/malate dehyrogenase domains)

Genes annotated directly: involved in, IEA (106):
Megf10, Vps9d1, Lsr, Lrp3, Vps18, Tbc1d20, Ilrun, Fuz, Gapvd1, Vamp1, Stxbp3, Ildr1, Cd320, Gga2, Ssc5d, Vti1a, Lrp6, Vps53, Scara5, Stx16, Rinl, Stxbp2, Ager, Hps4, Nbr1,
Cnih3, Copz1, Lrp1b, Lgals3bp, Copa, Megf6, Kif16b, Cltb, Enpp2, Cln3, Sft2d2, Scarb1, Scarf2, Trappc1, Endou, Nostrin, Vtn, Mon1a, Stx4a, Scart1, Copg1, Stab1, Scarf1, Uso1, Megf11,
Yipf2, Sft2d1, Stx3, Lrp10, Vps11, Olr1, Uvrag, Clta, Cnih4, Stx19, Rab29, Vamp5, Copb2, Mon1b, Stx12, Cnih1, Stx1a, Ssc4d, Ackr4, Yipf1, Intu, Golt1a, Rin1, Rab38, Rabgef1,
Scfd1, Stx11, Gga3, Hps1, Stx2, Lrp8, Cnih2, Stbd1, Ap3m2, Enpp1, Rin2, Sft2d3, Snx17, Rin3, Copb1, Copg2, Vamp4, Stx17, Golt1b, Cd163, Cltc, Timd2, Colec12, Amn1, Apobr,
Gga1, Cd6, Rab32, Vti1b, Tgfbrap1, Prg4

Genes annotated directly: involved in, ISO (6):
Clasp1, Clasp2, Myo5b, Nsf, Snap23, Stx8

Genes annotated directly: involved in, IEA; ISO (9):
Chmp1a Rab11fip3 Sptbn2 Stx1b Stx6 Stx7 Stxbp1 Vamp2 Vamp8

Genes annotated directly: involved in, ISS; IEA; ISO (4):
Vps13b, Tbc1d8b, Rabep1, Vps4a

Genes annotated directly: involved in, IEA; IBA (4):
- Vps39 (VPS39 HOPS complex subunit)
- Scfd2 (Sec1 family domain containing 2)
- Ccz1 (CCZ1 vacuolar protein trafficking and biogenesis associated)
- Vps45 (vacuolar protein sorting 45)

Complexes and other annotated entities (11):
- AP-2 Adaptor complex, alpha1 variant: involved in, NAS PMID:15941406
- AP-2 Adaptor complex, alpha2 variant: involved in, NAS PMID:15941406
- AP-4 Adaptor complex: involved in, NAS PMID:10436028
- AP-5 Adaptor complex: involved in, NAS PMID:22022230
- BLOC-2 complex: involved in, IEA
- Endothelial AP-1 Adaptor complex, sigma1a variant: involved in, NAS PMID:27057418
- Ubiquitous AP-1 Adaptor complex, sigma1a variant: involved in, NAS PMID:23247405
- Ubiquitous AP-1 Adaptor complex, sigma1b variant: involved in, NAS PMID:23247405
- Ubiquitous AP-1 Adaptor complex, sigma1c variant: involved in, NAS PMID:23247405
- Ubiquitous AP-3 Adaptor complex, sigma3a variant: involved in, NAS PMID:23247405
- Ubiquitous AP-3 Adaptor complex, sigma3b variant: involved in, NAS PMID:23247405

GO term: vesicle-mediated transport
A cellular transport process in which transported substances are moved in membrane-bounded vesicles; transported substances are enclosed in the vesicle lumen or located in the vesicle membrane. The process begins with a step that directs a substance to the forming vesicle, and includes vesicle budding and coating. Vesicles are then targeted to, and fuse with, an acceptor membrane.
Identifier: GO:0016192
Synonyms: vesicle transport; vesicular transport
Parent terms: is a transport; is a cellular process
Child terms with annotated genes: exocytosis (213); receptor-mediated endocytosis (191); vesicle budding from membrane (86); vesicle fusion (117); endosome to lysosome transport (69); endosomal transport (281); vesicle cargo loading (28); SNARE complex disassembly (4); retrograde transport, plasma membrane to Golgi (2); transcytosis (23); late endosome to vacuole transport (23); Golgi vesicle transport (295); plasma membrane to endosome transport (11); multivesicular body sorting pathway (35); vesicle uncoating (7); caveolin-mediated endocytosis (5); vesicle-mediated cholesterol transport (8); lysosome to ER cholesterol transport (7); vesicle-mediated transport to the plasma membrane (165); neurotransmitter receptor transport postsynaptic membrane to endosome (2); vesicle-mediated transport in synapse (182); mitochondrion-derived vesicle mediated transport (3); vesicle-mediated intercellular transport (3)
